# positive regulation of synaptic transmission (GO:0050806)

Organism: Homo sapiens
Source: miEAA, GO Annotations indirect mature

microRNAs (202):
hsa-miR-329-3p, hsa-miR-10a-5p, hsa-miR-17-5p, hsa-miR-342-3p, hsa-miR-218-5p, hsa-miR-5703, hsa-miR-449b-3p, hsa-miR-4751, hsa-miR-34a-5p, hsa-miR-769-3p, hsa-miR-3690, hsa-miR-4457, hsa-miR-5197-3p, hsa-miR-376a-3p, hsa-miR-6077, hsa-miR-98-5p, hsa-miR-6835-5p, hsa-miR-6779-5p, hsa-miR-4254, hsa-miR-8064, hsa-miR-125b-5p, hsa-miR-455-3p, hsa-miR-637, hsa-miR-142-5p, hsa-miR-1303,
hsa-miR-6133, hsa-miR-5195-3p, hsa-miR-4667-5p, hsa-miR-7155-5p, hsa-miR-6799-5p, hsa-miR-4789-3p, hsa-let-7f-5p, hsa-miR-485-5p, hsa-miR-548ae-3p, hsa-miR-375-3p, hsa-miR-877-3p, hsa-miR-3150a-3p, hsa-miR-6884-5p, hsa-miR-1247-5p, hsa-miR-3201, hsa-miR-1914-5p, hsa-miR-16-5p, hsa-miR-26b-5p, hsa-miR-3180-5p, hsa-miR-6728-5p, hsa-miR-941, hsa-miR-558, hsa-miR-335-3p, hsa-miR-30a-3p, hsa-miR-603,
hsa-miR-376b-3p, hsa-miR-4668-5p, hsa-miR-6734-3p, hsa-miR-6825-5p, hsa-miR-7152-5p, hsa-miR-1249-5p, hsa-miR-3689a-3p, hsa-miR-1304-5p, hsa-miR-711, hsa-miR-4434, hsa-miR-450b-3p, hsa-let-7e-5p, hsa-miR-8089, hsa-miR-6797-5p, hsa-miR-4458, hsa-miR-1321, hsa-miR-3185, hsa-miR-548ah-3p, hsa-miR-505-3p, hsa-miR-4728-5p, hsa-miR-10b-3p, hsa-miR-215-5p, hsa-miR-5002-5p, hsa-miR-1305, hsa-miR-450a-1-3p,
hsa-miR-423-5p, hsa-miR-30c-2-3p, hsa-miR-4678, hsa-miR-6513-5p, hsa-miR-548am-3p, hsa-miR-3133, hsa-miR-1976, hsa-miR-143-3p, hsa-miR-1273h-5p, hsa-let-7d-5p, hsa-let-7c-5p, hsa-miR-4487, hsa-miR-3925-5p, hsa-miR-3123, hsa-miR-5089-5p, hsa-miR-548j-3p, hsa-miR-187-3p, hsa-miR-7106-5p, hsa-miR-6878-5p, hsa-miR-4712-5p, hsa-miR-452-5p, hsa-miR-149-3p, hsa-miR-4801, hsa-miR-103a-3p, hsa-miR-1-3p,
hsa-miR-5683, hsa-miR-3934-3p, hsa-miR-770-5p, hsa-miR-3975, hsa-miR-195-5p, hsa-miR-1229-3p, hsa-miR-30b-3p, hsa-let-7a-5p, hsa-miR-15a-5p, hsa-miR-6883-5p, hsa-miR-6751-5p, hsa-miR-7157-5p, hsa-miR-421, hsa-miR-3160-3p, hsa-miR-362-3p, hsa-miR-7977, hsa-miR-548x-3p, hsa-miR-548aj-3p, hsa-miR-107, hsa-miR-4753-3p, hsa-miR-4775, hsa-miR-6873-3p, hsa-miR-3941, hsa-miR-4791, hsa-miR-377-3p,
hsa-miR-424-5p, hsa-miR-3689c, hsa-miR-4739, hsa-miR-145-3p, hsa-miR-6130, hsa-miR-887-5p, hsa-miR-30e-3p, hsa-miR-202-3p, hsa-miR-3613-3p, hsa-miR-3913-5p, hsa-miR-2467-5p, hsa-miR-3675-5p, hsa-miR-3937, hsa-miR-936, hsa-miR-6868-3p, hsa-miR-203a-3p, hsa-miR-3689b-3p, hsa-miR-4700-5p, hsa-miR-4731-3p, hsa-miR-6803-5p, hsa-miR-548aq-3p, hsa-miR-6890-5p, hsa-miR-7154-3p, hsa-miR-383-3p, hsa-miR-19a-3p,
hsa-miR-3122, hsa-miR-192-5p, hsa-miR-335-5p, hsa-miR-6752-5p, hsa-miR-7110-5p, hsa-miR-186-5p, hsa-miR-15b-5p, hsa-miR-6842-5p, hsa-miR-6127, hsa-miR-4756-5p, hsa-miR-3175, hsa-miR-7162-3p, hsa-miR-6785-5p, hsa-miR-613, hsa-miR-30c-1-3p, hsa-miR-6788-5p, hsa-miR-497-5p, hsa-miR-3188, hsa-miR-340-5p, hsa-miR-4516, hsa-miR-6765-5p, hsa-miR-216b-5p, hsa-let-7g-5p, hsa-miR-4286, hsa-let-7i-5p,
hsa-miR-1343-5p, hsa-miR-5582-3p, hsa-miR-24-3p, hsa-miR-6780a-5p, hsa-miR-4500, hsa-miR-206, hsa-miR-5590-3p, hsa-miR-6128, hsa-miR-7159-5p, hsa-miR-3065-3p, hsa-miR-939-5p, hsa-miR-4310, hsa-miR-145-5p, hsa-let-7b-5p, hsa-miR-130a-3p, hsa-miR-6763-5p, hsa-miR-7110-3p, hsa-miR-4510, hsa-miR-3667-3p, hsa-miR-193b-3p, hsa-miR-3922-5p, hsa-miR-130b-5p, hsa-miR-8485, hsa-miR-4699-3p, hsa-miR-6838-5p,
hsa-miR-2355-5p, hsa-miR-6129
